Organism: Mus musculus
Source: miEAA, miRWalk GO mature

microRNAs (30):
mmu-miR-7b-5p mmu-miR-223-3p mmu-miR-24-3p mmu-miR-181a-5p mmu-miR-301b-3p mmu-miR-17-5p mmu-miR-125b-5p mmu-miR-297a-5p mmu-miR-34b-5p mmu-miR-26a-5p mmu-miR-122-5p mmu-miR-9-5p mmu-let-7b-5p mmu-miR-340-5p mmu-miR-136-5p mmu-miR-362-5p mmu-miR-141-3p mmu-miR-541-5p mmu-miR-30e-5p mmu-miR-20a-5p mmu-miR-200c-3p mmu-miR-324-3p mmu-miR-709 mmu-miR-101a-3p mmu-miR-425-5p
mmu-miR-149-5p mmu-miR-106b-5p mmu-miR-335-5p mmu-miR-200b-3p mmu-miR-124-3p

microRNA set: GO0051146 striated muscle cell differentiation
